protein phosphatase inhibitor activity
Danio rerio, Gene Ontology annotations

Binds to and stops, prevents or reduces the activity of a protein phosphatase.

Identifier: GO:0004864
Synonyms: phosphoprotein phosphatase inhibitor activity
Parent terms: is a phosphatase inhibitor activity; is a protein phosphatase regulator activity
Child terms with annotated genes: protein serine/threonine phosphatase inhibitor activity (3)
Aspect: molecular function
Evidence codes: IBA biological aspect of ancestor; IEA electronic annotation

Genes annotated directly (3):
- ensaa (endosulfine alpha a): enables, IBA
- ppp1r1b (protein phosphatase 1, regulatory (inhibitor) subunit 1B): enables, IEA; IBA
- ensab (endosulfine alpha b): enables, IBA

Genes annotated directly: enables, IEA (6):
ppp1r26, phactr3b, phactr1, ppp1r17, ppp1r1c, phactr2

Further genes annotated to more specific terms (3):
- ppp1r8a (protein phosphatase 1, regulatory subunit 8a)
- pabir2 (PABIR family member 2)
- ppp1r11 (protein phosphatase 1, regulatory (inhibitor) subunit 11)
